Organism: Homo sapiens
Source: Harmonizome dataset Kinase Library Serine Threonine Kinome Atlas
Set type: kinase
Association: substrate-kinase associations from high-thorughput phosphoproteomics data
Measurement: protein phosphorylation by PSPA

Genes (100):
- REM2 (RRAD and GEM like GTPase 2)
- JUND (JunD proto-oncogene, AP-1 transcription factor subunit)
- PPARA (peroxisome proliferator activated receptor alpha)
- CHAMP1 (chromosome alignment maintaining phosphoprotein 1)
- AKAP13 (A-kinase anchoring protein 13)
- AJUBA (ajuba LIM protein)
- NR3C2 (nuclear receptor subfamily 3 group C member 2)
- RCOR3 (REST corepressor 3)
- GJA1 (gap junction protein alpha 1)
- ERBB2 (erb-b2 receptor tyrosine kinase 2)
- SHC1 (SHC adaptor protein 1)
- SLMAP (sarcolemma associated protein)
- NCF1 (neutrophil cytosolic factor 1)
- COLGALT1 (collagen beta(1-O)galactosyltransferase 1)
- PIKFYVE (phosphoinositide kinase, FYVE-type zinc finger containing)
- RRP12 (ribosomal RNA processing 12 homolog)
- HYCC2 (hyccin PI4KA lipid kinase complex subunit 2)
- WRNIP1 (WRN helicase interacting protein 1)
- ARHGEF17 (Rho guanine nucleotide exchange factor 17)
- SPINDOC (spindlin interactor and repressor of chromatin binding)
- EP300 (EP300 lysine acetyltransferase)
- MED14 (mediator complex subunit 14)
- KMT2C (lysine methyltransferase 2C)
- SH3BP5L (SH3 binding domain protein 5 like)
- ZZZ3 (zinc finger ZZ-type containing 3)
- BRD10 (bromodomain containing 10)
- BBX (BBX high mobility group box domain containing)
- SOCS6 (suppressor of cytokine signaling 6)
- TRIP10 (thyroid hormone receptor interactor 10)
- DMAC1 (distal membrane arm assembly component 1)
- SHROOM3 (shroom family member 3)
- WDR62 (WD repeat domain 62)
- ADRB1 (adrenoceptor beta 1)
- KLHDC7B (kelch domain containing 7B)
- DUSP8 (dual specificity phosphatase 8)
- KIF13B (kinesin family member 13B)
- SH2B3 (SH2B adaptor protein 3)
- GLI3 (GLI family zinc finger 3)
- PRR3 (proline rich 3)
- FNTA (farnesyltransferase, CAAX box, subunit alpha)
- MAZ (MYC associated zinc finger protein)
- COL1A1 (collagen type I alpha 1 chain)
- ARHGAP5 (Rho GTPase activating protein 5)
- POLR2B (RNA polymerase II subunit B)
- CTU1 (cytosolic thiouridylase subunit 1)
- PRKCH (protein kinase C eta)
- YJU2 (YJU2 splicing factor homolog)
- FLJ22184
- TCF20 (transcription factor 20)
- MDC1 (mediator of DNA damage checkpoint 1)
- JPT1 (Jupiter microtubule associated homolog 1)
- KLF2 (KLF transcription factor 2)
- ZFPM1 (zinc finger protein, FOG family member 1)
- RHOT2 (ras homolog family member T2)
- CNOT12 (CCR4-NOT transcription complex subunit 12)
- MYBBP1A (MYB binding protein 1a)
- SYNM (synemin)
- ARHGAP27 (Rho GTPase activating protein 27)
- PHC2 (polyhomeotic homolog 2)
- POLDIP3 (DNA polymerase delta interacting protein 3)
- REV3L (REV3 like, DNA directed polymerase zeta catalytic subunit)
- POLR3D (RNA polymerase III subunit D)
- RPS6KB1 (ribosomal protein S6 kinase B1)
- UTP14A (UTP14A small subunit processome component)
- VPS13A (vacuolar protein sorting 13 homolog A)
- MAP1A (microtubule associated protein 1A)
- ZW10 (zw10 kinetochore protein)
- TMUB1 (transmembrane and ubiquitin like domain containing 1)
- ZFHX3 (zinc finger homeobox 3)
- NUP62 (nucleoporin 62)
- YBX3 (Y-box binding protein 3)
- PHLPP1 (PH domain and leucine rich repeat protein phosphatase 1)
- ISL1 (ISL LIM homeobox 1)
- PHF2 (PHD finger protein 2)
- CCDC88B (coiled-coil and HOOK domain protein 88B)
- MAGEA11 (MAGE family member A11)
- PDE8A (phosphodiesterase 8A)
- MAP3K1 (mitogen-activated protein kinase kinase kinase 1)
- DEAF1 (DEAF1 transcription factor)
- TP53 (tumor protein p53)
- TOMM22 (translocase of outer mitochondrial membrane 22)
- SSH1 (slingshot protein phosphatase 1)
- NBEAL2 (neurobeachin like 2)
- MYLK (myosin light chain kinase)
- PPRC1 (PPARG related coactivator 1)
- YJU2B (YJU2 splicing factor homolog B)
- SETD1B (SET domain containing 1B, histone lysine methyltransferase)
- EGLN1 (egl-9 family hypoxia inducible factor 1)
- DDX51 (DEAD-box helicase 51)
- GNG2 (G protein subunit gamma 2)
- ARFGEF1 (ARF guanine nucleotide exchange factor 1)
- TRIM28 (tripartite motif containing 28)
- JUN (Jun proto-oncogene, AP-1 transcription factor subunit)
- DAZAP1 (DAZ associated protein 1)
- RCC1 (regulator of chromosome condensation 1)
- FOXO3 (forkhead box O3)
- ZNF318 (zinc finger protein 318)
- SMG8 (SMG8 nonsense mediated mRNA decay factor)
- POLR1F (RNA polymerase I subunit F)
- WIZ (WIZ zinc finger)

Set: JNK1
mitogen-activated protein kinase 8. The protein encoded by this gene is a member of the MAP kinase family. MAP kinases act as an integration point for multiple biochemical signals, and are involved in a wide variety of cellular processes such as proliferation, differentiation, transcription regulation and development. This kinase is activated by various cell stimuli, and targets specific transcription factors, and thus mediates immediate-early gene expression in response to cell stimuli. The activation of this kinase by tumor-necrosis factor alpha (TNF-alpha) is found to be required for TNF-alpha induced apoptosis. This kinase is also involved in UV radiation induced apoptosis, which is thought to be related to cytochrom c-mediated cell death pathway. Studies of the mouse counterpart of this gene suggested that this kinase play a key role in T cell proliferation, apoptosis and differentiation. Five alternatively spliced transcript variants encoding distinct isoforms have been reported. [provided by RefSeq, Jun 2013] (NCBI Entrez Gene Database, 5599)
